# acyl-CoA hydrolase activity

Organism: Mus musculus
Source: Gene Ontology annotations
Aspect: molecular function
Evidence codes: IEA electronic annotation; ISO sequence orthology; ISS sequence or structural similarity

Catalysis of the reaction: an acyl-CoA + H2O = a carboxylate + CoA + H+.

Genes annotated directly (4):
- Acot4 (acyl-CoA thioesterase 4): enables, IEA
- Clybl (citrate lyase beta like): enables, ISS; IEA; ISO
- Baat (bile acid-Coenzyme A: amino acid N-acyltransferase): enables, IEA
- Acot8 (acyl-CoA thioesterase 8): enables, IEA

Further genes annotated to more specific terms (32):
- Acaa2 (acetyl-CoA acyltransferase 2)
- Abcd2 (ATP-binding cassette, sub-family D member 2)
- Acot3 (acyl-CoA thioesterase 3)
- Acot13 (acyl-CoA thioesterase 13)
- Acsbg2 (acyl-CoA synthetase bubblegum family member 2)
- Desi2 (desumoylating isopeptidase 2)
- Them4 (thioesterase superfamily member 4)
- Acot1 (acyl-CoA thioesterase 1)
- Cln5 (ceroid-lipofuscinosis, neuronal 5)
- Hadha (hydroxyacyl-CoA dehydrogenase trifunctional multienzyme complex subunit alpha)
- Mblac2 (metallo-beta-lactamase domain containing 2)
- Acot6 (acyl-CoA thioesterase 6)
- Acot12 (acyl-CoA thioesterase 12)
- Acot11 (acyl-CoA thioesterase 11)
- Acot7 (acyl-CoA thioesterase 7)
- Pla2g6 (phospholipase A2, group VI)
- Abcd1 (ATP-binding cassette, sub-family D member 1)
- Ppt2 (palmitoyl-protein thioesterase 2)
- Acnat2 (acyl-coenzyme A amino acid N-acyltransferase 2)
- Abcd3 (ATP-binding cassette, sub-family D member 3)
- Ppt1 (palmitoyl-protein thioesterase 1)
- Them5 (thioesterase superfamily member 5)
- Acnat1 (acyl-coenzyme A amino acid N-acyltransferase 1)
- Acot2 (acyl-CoA thioesterase 2)
- Acot10 (acyl-CoA thioesterase 10)
- Olah (oleoyl-ACP hydrolase)
- Desi1 (desumoylating isopeptidase 1)
- Acot5 (acyl-CoA thioesterase 5)
- Acat3 (acetyl-Coenzyme A acetyltransferase 3)
- Hibch (3-hydroxyisobutyryl-Coenzyme A hydrolase)
- Acot9 (acyl-CoA thioesterase 9)
- Hnf4a (hepatic nuclear factor 4, alpha)

Identifier: GO:0016289
Parent terms: is a thiolester hydrolase activity; is a deacylase activity
Child terms with annotated genes: acetyl-CoA hydrolase activity (5); succinyl-CoA hydrolase activity (2); choloyl-CoA hydrolase activity (2); acetoacetyl-CoA hydrolase activity (1); fatty acyl-CoA hydrolase activity (34); hydroxymethylglutaryl-CoA hydrolase activity (1)
